response to interleukin-6 (GO:0070741)
Homo sapiens, miEAA, GO Annotations indirect mature

microRNAs (12):
hsa-miR-1185-1-3p hsa-miR-1185-2-3p hsa-miR-124-3p hsa-miR-1290 hsa-miR-187-3p hsa-miR-199a-3p hsa-miR-200a-3p hsa-miR-3167 hsa-miR-335-5p hsa-miR-450a-1-3p hsa-miR-6716-5p hsa-miR-876-5p
